MP_DECREASED_LENGTH_OF_ALLOGRAFT_SURVIVAL
Mus musculus, MSigDB 2026.2.Mm, Mammalian Phenotype Ontology

compared to controls, a reduced length of time that transplanted tissue, in which the donor and recipient are genetically similar (same species) but not genetically identical, retains function and/or remains alive

Exact source: MP:0004752

Members (5):
- Il10 (interleukin 10)
- Tnfrsf14 (tumor necrosis factor receptor superfamily, member 14 (herpesvirus entry mediator))
- Map7 (microtubule-associated protein 7)
- Pirb (paired Ig-like receptor B)
- Ifng (interferon gamma)
